Organism: Homo sapiens
Source: ChEA3 tissue library, breast
Content: genes co-expressed with the factor in samples of this tissue

Co-expressed genes (300):
AHSA2P, STK36, CCNL2, AGAP6, CLK2, CDK5RAP3, PCGF3, TMEM198B, ZNF862, TTLL3, APBB3, GIGYF1, GABBR1, ZNF251, PCED1A, AP1G2, MZF1, FAM156B, ZMAT1, THBS3, CFAP44, NPIPA1, PILRB, INTS3, ZNF692,
DMTF1, SLC25A29, RBM6, CSAD, ZNF133, CHKB, POLI, YPEL3, ECHDC2, TRAF5, EVL, YJU2B, DCAF8, AGAP4, TAFAZZIN, PARP6, ZNF767P, FHIP2B, PAN2, ZNF783, WASH3P, NPIPB3, POGZ, CPT1B, KAT2A,
KHDC4, NPIPB5, RBM39, WDR27, CH17-5A7.1, MLPH, RP4-800G7.2, PABPC1L, IKBKB, RGL2, CDRT4, AC138969.4, SRSF11, DMAP1, PTOV1, TARBP1, PNISR, AC093838.4, SGSM2, LENG8, ENGASE, CIRBP, PHKA2, SNRNP70, CLASRP,
LPIN3, MAPK8IP3, CHKB-CPT1B, ANKRD10, ZNF83, MAN2C1, SPPL2B, TIA1, AKAP8L, HSF4, HERC2P2, ATP8A2P1, ZFTRAF1, RBM5, FAM193B, CLK1, OFD1, DTX3, ZNF700, IFT140, CCDC191, NPEPL1, INO80E, WASH2P, SFSWAP,
CYBC1, MYO15B, D2HGDH, NME3, TSPOAP1, AF011889.5, OGA, CCDC57, CUL9, DMPK, MAU2, NINL, TAF1C, NKTR, TNFRSF14, RP11-1212A22.4, WDR6, IRF3, TPCN1, WBP1, OGT, ANKZF1, RHOT2, RP11-231C14.4, AGAP5,
ZNF266, RFNG, IDUA, SUGP2, HEXD, TEPSIN, MICAL1, AGAP9, RP11-949J7.8, WASHC1, SIGIRR, MSH5-SAPCD1, ZMIZ2, FAAH, SLC35E2B, KIFC2, NEIL1, NOXA1, DPH7, ACIN1, RHBDF1, ACAD11, RP11-419C5.2, RAB11FIP3, MYL5,
NISCH, NFATC4, ARFGAP1, SULT1A3, ATG4B, WASH7P, ZBTB48, VASH1, SREK1, LIME1, AMY2B, PLA2G4B, MATCAP1, TYK2, SAPCD1, AKAP17A, LRRC37A2, CCDC159, AGER, MBD6, LMF1, IP6K2, MUM1, P4HTM, PPP6R2,
PPOX, FAHD2CP, ZNF276, NPIPA7, DDX17, LZTR1, SRRM2, RP11-274B21.3, MTERF2, GOLGA8A, SH3GLB2, CCDC14, LUC7L3, UCKL1, ENOSF1, IFT122, CNKSR1, CICP14, TNK2, DRC4, BICDL2, PLXNB1, CLCN7, RSAD1, PCMTD2,
ERMARD, TSC1, FAAP100, REV1, CENPT, CRIPAK, NBPF15, HDAC6, MTMR9LP, INPPL1, TMEM63A, WASH6P, NRBP2, MROH1, SYCP2, PRKRIP1, PIDD1, KCTD13, ZNF514, RTEL1-TNFRSF6B, TUBGCP6, POLL, PHF11, LUC7L, ZNF117,
WDR90, TRIM45, HDAC7, ICA1, HOOK2, USP21, YJEFN3, AP000347.4, KANSL3, CPLX1, RP3-395C13.1, TTC14, USP40, MCF2L, NBEAL2, ACADVL, MSANTD2, FASTK, TMEM175, POLM, METTL3, TSC2, SLC25A28, EME2, GLI4,
MIB2, PKD1P6, CCS, PLCB2, ARHGAP33, PNKP, UPK3BL1, CAPN8, ZNF875, MAST2, TCIRG1, TNRC6A, METTL25B, TBC1D3L, IFT172, GTF2IP1, COLQ, RUSF1, CCDC78, ATOSA, MICALL2, ACAP3, CTD-2583A14.11, PNN, RP11-384K6.6,
ROGDI, SEMA6C, LMNTD2, ZNF84, DGCR8, GOLGA2P5, RCOR3, E4F1, ZNF160, TMC4, C1orf159, FAM157A, PAXBP1, PABPN1, LRCH4, DENND4B, ANO9, CDH12P2, DHX34, MTMR11, USP20, SETDB1, STX16, STRADA, B4GALNT4

Transcription factor: ZNF337 (zinc finger protein 337)
